# PRR14L

Organism: Homo sapiens
Source: Harmonizome dataset Pathway Commons Protein-Protein Interactions
Set type: interacting protein
Association: protein-protein associations from low-throughput or high-throughput protein-protein interaction data
Measurement: association by data aggregation

proline rich 14-like.  (NCBI Entrez Gene Database, 253143)

Genes (84):
AHSA1 ANKLE2 BAG2 CACYBP CALD1 CCDC117 CCT2 CCT3 CCT4 CCT5 CCT6A CCT7 CCT8 CDC37 CDK11A CEP97 CHORDC1 CHUK CNOT6 CSNK1A1 DYNC1H1 EFTUD2 FKBP4 FKBP5 FLII
HSP90AA1 HSP90AB1 HSPA8 IGBP1 IKBKG MOB4 MTREX MYLK2 NUDC NUDCD3 PASK PFDN2 PFDN5 PFDN6 PLCE1 POLR2E PPFIA1 PPME1 PPP2CA PPP2CB PPP2R1A PPP2R1B PPP2R2A PPP2R2D PPP2R5C
PPP2R5D PPP2R5E PPP5C PRPF8 PTGES3 RBM7 RPAP3 S100A9 SACK1H SCRIB SERTAD4 SGO1 SIKE1 SLMAP SNRNP200 STRIP1 STRN STRN3 STRN4 STUB1 SUGT1 TAB1 TAB2 TCP1 TFIP11
TOMM34 TTC4 TTC9C UBC UNC45A URI1 USP19 VBP1 ZCCHC8

Link: http://www.ncbi.nlm.nih.gov/gene/253143
